Organism: Rattus norvegicus
Source: Gene Ontology annotations
Aspect: biological process
Evidence codes: ISO sequence orthology

Genes annotated directly (1):
- Ascl1 (achaete-scute family bHLH transcription factor 1): acts upstream of or within, ISO

GO term: stomach neuroendocrine cell differentiation
The process in which a relatively unspecialized cell acquires specialized features of a neuroendocrine cell of the stomach epithelium.
Identifier: GO:0061102
Parent terms: is a enteroendocrine cell differentiation; is a neuroendocrine cell differentiation; part of stomach development
